Organism: Mus musculus
Source: miEAA, miRTarBase mature

microRNAs (1):
mmu-miR-340-5p

microRNA set: Dstn
